Transcription factor: DPF1 (double PHD fingers 1)
Species: Homo sapiens
Database: ChEA3 tissue library, all tissues
Content: genes co-expressed with the factor in samples of this tissue

Co-expressed genes (300):
SV2A, AP3B2, SRRM4, TUBB2A, PTPN5, CELF3, CALY, MAPT, ATCAY, FXYD6, SEPTIN3, NRXN2, PCSK1N, NSG2, RAB3A, UCHL1, MAPK8IP2, LY6H, RTN1, DPYSL5, CRMP1, SBK1, SYT5, PALM, RBM34,
SYT3, TTC9B, NCAM1, ZNF536, TMEM59L, INA, CTNNA2, AFG3L1P, GNAO1, IGHVII-44-3, SH3GL3, ATAT1, REEP2, APLP1, MAST1, ARHGAP44, MAP2, GAP43, CCDC184, TMEM35A, CELF5, LMTK3, ARHGDIG, NSG1, APBA2,
KIF3C, DTX3, TMEM44, TUBB2B, CTXN1, RPL23AP32, C2CD4C, DPYSL4, CFL1P3, PNMA8A, TUBA1A, ARHGAP33, FEZ1, RIMS4, GPRIN1, DPYSL3, NYAP1, STMN4, STMN3, OLFM1, CDK5R2, MAPK8IP1, KIF5C, MTCL3, NACAD,
SYP, DNAJC5B, KLC1, DISP2, TRIM69, GDI1, MAGED4B, SCN3B, GNAL, USP11, FBXL2, BMERB1, GPC2, MAP1B, KCNQ2, NMNAT2, SYT1, CAMKV, AC136289.1, BEX1, PRRT2, RUNDC3A, CLIP3, CALM3, ENO2,
SLC22A17, PODXL2, RTN3, FAM171A2, MLLT11, JPT1, TLCD2, KIF1A, ELAVL3, SCAMP5, NGRN, FAM149A, TBC1D13, SEZ6L2, SEMA4F, PCDHGB6, CNIH2, DIRAS1, CHD5, TAGLN3, STXBP1, SRRM3, NRXN1, APC2, ATP1A3,
PAFAH1B3, BEX2, GDAP1L1, SRCIN1, KRT18P34, ZNF428, MAP6, POU3F3, SRGAP3, DCLK1, MAPRE3, BRSK2, RTF1, NOS1, JPH4, PAK3, SYT11, ARL3, TTC3, STMN2, C22orf42, TMEM130, CDK5R1, BASP1, BSN,
TLCD3B, SULT4A1, CH17-39B16.5, GNG3, SYN1, KIF21B, RGS12, APBB1, GNRH1, RAB6B, SCD5, DACH1, SLC32A1, MYT1L, CSPG5, NAP1L3, UNC13A, PSD, PDZD4, VAMP2, SPRED3, KIF5A, TCEAL2, RUFY3, ZCCHC12,
BRSK1, RPRM, TERF2IP, PTK6, CACNG7, WASF1, ANKRD13B, PIANP, MARCKSL1, PPFIA3, ACTL6B, RBFOX3, JAKMIP2, DRAXIN, RPS6KL1, MEIS3, NPTXR, PSD2, HPCAL4, TYRO3, PNMA2, NREP, FXYD7, ADGRB2, L1CAM,
NDN, ZSCAN18, SVOP, CASP16P, MGAT3, INSYN1, RGMA, LRRTM2, EDEM1, ATP6V1G2, CADM4, PRR36, IGSF21, KIF3A, SLITRK1, KIAA1549, PNMA8B, PJA1, FSD1, APBA1, TAFA5, HECW1, STX1B, AFF2, DUSP8,
TRO, GNG4, GRIN2B, RASL10B, MGAT5B, B3GAT1, PNMA1, NOVA1, GRIK2, CAMTA1, GS1-124K5.12, DNM1, TSPAN7, RP11-820K3.2, TUBB3, DOC2A, PPP2R3B, CEND1, RALGPS1, LRRC4B, FUT9, CHRNB2, DRP2, AMPH, NDRG4,
ANK2, GOLGA2P7, ZNF713, ZBTB8B, RIMS3, PPFIA2, RP11-820K3.3, ST8SIA2, CAMK2B, CAMLG, PCLO, LINGO1, B4GALNT1, RP3-403A15.5, SLC8A2, CPT1C, JPH3, RAB3C, CTNND2, HPCA, ENOX1, REEP1, AC025263.3, ETFB, CELF4,
SNAP91, GABRA3, MOAP1, NFASC, ANKS1B, RBFOX2, SNX8, ATP6V0E2, SCN2A, PPP2R2B, TRIM67, SHISA7, CERS1, PEG10, RP11-809N15.3, BEX4, VSTM2A, STOX2, SGIP1, SNAP47, GPM6A, OPRD1, SAMD14, ARNT2, CADM3
